Organism: Drosophila melanogaster
Source: Gene Ontology annotations
Aspect: cellular component
Evidence codes: IBA biological aspect of ancestor; IC inferred by curator; IDA direct assay; IEA electronic annotation; ISS sequence or structural similarity; NAS non-traceable author statement

Genes annotated directly (41):
- Arl6 (ADP ribosylation factor-like 6): located in, IC PMID:15137945; NAS PMID:15137945
- ATP8B (ATPase 8B): located in, IDA PMID:24821794
- BBIP1 (BBSome interacting protein 1): located in, NAS PMID:15137945
- BBS1 (Bardet-Biedl syndrome 1): located in, IC PMID:15137945; NAS PMID:15137945
- BBS4 (Bardet-Biedl syndrome 4): located in, IC PMID:15137945; NAS PMID:15137945; ISS
- BBS5 (Bardet-Biedl syndrome 5): located in, NAS PMID:15137945
- BBS8 (Bardet-Biedl syndrome 8): located in, IC PMID:15137945; NAS PMID:15137945; ISS
- BBS9 (Bardet-Biedl syndrome 9): located in, NAS PMID:15137945
- Bug22 (Basal body up regulated gene 22): located in, IDA PMID:24414207; IEA
- CG11760 (uncharacterized protein): located in, ISS
- CG13999 (uncharacterized protein): is active in, IBA | located in, ISS; IEA
- CG31036 (uncharacterized protein): colocalizes with, IDA PMID:17875208
- CG42366 (uncharacterized protein): is active in, IBA | located in, IEA
- Cluap1 (Clusterin associated protein 1): is active in, IBA | located in, NAS PMID:15137945; ISS; IEA
- IFT20 (Intraflagellar transport 20): located in, NAS PMID:15137945; ISS; IEA
- IFT43 (Intraflagellar transport 43): is active in, IBA | located in, NAS PMID:15137945
- IFT46 (Intraflagellar transport 46): located in, NAS PMID:15137945; ISS; IEA
- IFT52 (Intraflagellar transport 52): is active in, IBA | located in, NAS PMID:15137945; ISS
- IFT54 (Intraflagellar transport 54): located in, NAS PMID:15137945; ISS
- IFT57 (Intraflagellar transport 57): is active in, IBA | located in, NAS PMID:15137945; ISS
- Ir25a (Ionotropic receptor 25a): located in, IDA PMID:19135896; IDA PMID:26580016; IEA
- Klp64D (Kinesin-like protein at 64D): located in, IDA PMID:21233284
- ktub (king tubby): is active in, IBA | located in, IDA PMID:24068974
- niki (nimA-like kinase): located in, ISS
- nompB (no mechanoreceptor potential B): located in, NAS PMID:15137945; ISS
- nompC (no mechanoreceptor potential C): located in, IDA PMID:20543979; IDA PMID:20696376; IDA PMID:21069788; IDA PMID:23222543
- Or67d (Odorant receptor 67d): colocalizes with, IDA PMID:24821794
- Orco (Odorant receptor co-receptor): located in, IDA PMID:24768000; IDA PMID:24821794
- Oseg1 (Outer segment 1): located in, NAS PMID:15137945; IEA
- Oseg2 (Outer segment 2): located in, NAS PMID:15137945; ISS; IEA
- Oseg4 (Outer segment 4): located in, NAS PMID:15137945
- Oseg5 (Outer segment 5): is active in, IBA | located in, NAS PMID:15137945; ISS; IEA
- Oseg6 (Outer segment 6): is active in, IBA | located in, NAS PMID:15137945; IEA
- ptc (patched): located in, IDA PMID:24768000
- rempA (reduced mechanoreceptor potential A): located in, NAS PMID:15137945; IEA
- smo (smoothened): is active in, IBA | located in, IDA PMID:24768000
- Snmp1 (Sensory neuron membrane protein 1): located in, IDA PMID:27302750
- TbCMF46 (TbCMF46): colocalizes with, IDA PMID:17875208
- TMEM216 (Transmembrane protein 216): located in, ISS
- Ttc26 (Tetratricopeptide repeat domain 26): located in, NAS PMID:15137945; ISS; IEA
- Ttc30 (Tetratricopeptide repeat domain 30): located in, NAS PMID:15137945; ISS; IEA

Genes annotated directly: located in, IEA (41):
- zip (zipper)
- CG8003 (uncharacterized protein)
- CG17450 (uncharacterized protein)
- CCDC151 (Coiled-coil domain containing protein 151)
- CG11125 (uncharacterized protein)
- CG4714 (uncharacterized protein)
- CG32819 (uncharacterized protein)
- INPP5E (Inositol polyphosphate 5-phosphatase E)
- CG34425 (uncharacterized protein)
- sds22 (sds22)
- dtr (defective transmitter release)
- Mks1 (Meckel syndrome, type 1)
- dila (dilatory)
- CG15701 (uncharacterized protein)
- CG14367 (uncharacterized protein)
- hmw (hemingway)
- CG6800 (uncharacterized protein)
- CG3085 (uncharacterized protein)
- CG16984 (uncharacterized protein)
- CG14186 (uncharacterized protein)
- Tektin-A (Tektin A)
- BHD (Birt-Hogg-Dube)
- CG17122 (uncharacterized protein)
- CG4712 (uncharacterized protein)
- CG4970 (uncharacterized protein)
- CG16896 (uncharacterized protein)
- CG13693 (uncharacterized protein)
- Dnali1 (Dynein axonemal light intermediate chain 1)
- B9d2 (B9d2)
- Zmynd10 (Zinc finger MYND-type containing 10)
- tilB (touch insensitive larva B)
- Pkd2 (Polycystic kidney disease 2)
- cos (costa)
- CG32820 (uncharacterized protein)
- CG34107 (uncharacterized protein)
- Tektin-C (Tektin C)
- CG32801 (uncharacterized protein)
- CG14106 (uncharacterized protein)
- B9d1 (B9d1)
- CG32591 (uncharacterized protein)
- fu (fused)

Genes annotated directly: is active in, IBA (16):
- bug (bunker gear)
- CG10068 (uncharacterized protein)
- CG10137 (uncharacterized protein)
- CG13251 (uncharacterized protein)
- CG15547 (uncharacterized protein)
- CG45067 (uncharacterized protein)
- CG5921 (uncharacterized protein)
- dysc (dyschronic)
- in (inturned)
- Kif3C (Kinesin family member 3C)
- nmdyn-D6 (nmdyn-D6)
- Ppr-Y (Ppr-Y)
- promL (prominin-like)
- Rsph3 (Radial spoke head protein 3)
- synr (sayonara)
- unc-119 (unc-119)

Shown not to apply (1):
- Dnaaf3 (Dynein axonemal assembly factor 3): located in, IDA PMID:34553759

Complexes and other annotated entities (3):
- BBSome complex: located in, NAS PMID:15137945
- Intraflagellar transport complex A: located in, NAS PMID:15137945
- Intraflagellar transport complex B: located in, NAS PMID:15137945

Further genes annotated to more specific terms (157):
Ac3 Alms1b alpha-Spec ana1 ana2 ana3 asl btv Cby Cc2d2a Ccdc114 Ccdc39 Cdc14 Cep135 Cep164 Cep290 Cep89 CG10064 CG10510 CG10839 CG10859 CG10958 CG1113 CG11449 CG12395
CG12885 CG13032 CG13074 CG13202 CG13436 CG13502 CG13855 CG13924 CG13930 CG13972 CG14020 CG14182 CG14325 CG14339 CG14551 CG14995 CG15143 CG15144 CG15145 CG15208 CG15429 CG15498 CG1571 CG15923 CG16719
CG17118 CG17687 CG18335 CG18336 CG30259 CG30268 CG30275 CG3062 CG31019 CG32086 CG3222 CG3306 CG3339 CG33489 CG33490 CG34124 CG34457 CG3769 CG42699 CG4681 CG4975 CG5062 CG5614 CG6191 CG6614
CG6652 CG6664 CG7131 CG7218 CG7352 CG7886 CG9313 cnn crb Dhc1 Dhc16F Dhc36C Dhc62B Dhc93AB Dhc98D Dic61B dj djl Dlish Dnah3 Dnai2 DZIP1 Efhc1.1 Efhc1.2 Erk7
eys Fam92 frtz Gas8 gdrd Grip71 Hydr2 Hyls1 iav Kap3 kat-60L1 kl-2 kl-3 kl-5 Kpc1 Kpc2 l(2)41Ab lobo mlt mmm Moe Mst77F Mst87F Mst98Ca Mst98Cb
nmdyn-D7 ODA-Dnal1 pav Plp Poc1 Rae1 Rilpl robl Root Rsbp15 Rsph4a Rsph9 sac Sas-6 scra Sdb Sdic1 Sdic2 Sdic4 tctn tous TTLL1A TTLL1B TTLL3A TTLL3B
TTLL4A TTLL4B TTLL5 TTLL6A TTLL6B twy unc

GO term: cilium
A specialized eukaryotic organelle that consists of a filiform extrusion of the cell surface and of some cytoplasmic parts. Each cilium is largely bounded by an extrusion of the cytoplasmic (plasma) membrane, and contains a regular longitudinal array of microtubules, anchored to a basal body.
Identifier: GO:0005929
Synonyms: eukaryotic flagellum; microtubule-based flagellum
Parent terms: is a membrane-bounded organelle; is a plasma membrane bounded cell projection
Child terms with annotated genes: motile cilium (62); BBSome (7); ciliary rootlet (2); ciliary transition zone (23); ciliary basal body (67); ciliary membrane (10); ciliary cap (5); ring centriole (2); ciliary plasm (93); ciliary transition fiber (3); ciliary tip (1); ciliary base (7); non-motile cilium (23)
